severe congenital neutropenia 1
Rattus norvegicus, Alliance of Genome Resources disease annotations

A severe congenital neutropenia that has material basis in heterozygous mutation in the neutrophil elastase gene on chromosome 19p13.

Identifier: DOID:0080625
Synonyms: SCN1; severe congenital neutropenia, autosomal dominant 1
Parent terms: is a autosomal dominant severe congenital neutropenia
Evidence codes: IEA electronic annotation

Associated genes (1):
- Elane (elastase, neutrophil expressed): implicated via orthology, IEA based on ELANE (Hsa)
